Organism: Homo sapiens
Source: DrugCentral

Targets (4):
- PDE4A (phosphodiesterase 4A): inhibitor; pIC50 7.85; enzyme
- PDE4B (phosphodiesterase 4B): inhibitor; pIC50 7.57; enzyme
- PDE4C (phosphodiesterase 4C): inhibitor; pIC50 6.93; enzyme
- PDE4D (phosphodiesterase 4D): inhibitor; mechanism of action; pIC50 7.131; enzyme

Compound: apremilast
